Gene set: PMC2948497__F6
Species: Homo sapiens
Database: Harmonizome dataset PFOCR Pathway Figure Associations 2024
Description: cDNA Microarray Gene Expression Profiling of Hedgehog Signaling Pathway Inhibition in Human Colon Cancer Cells (Pathway Figure Optical Character Recognition, )
Study: PMC2948497
Link: https://pfocr.wikipathways.org/figures/PMC2948497__F6.html
Set type: pathway
Association: protein-pathway associations extracted from figures in published literature
Measurement: association by literature curation

Genes (21):
- AURKB (aurora kinase B)
- CCNA2 (cyclin A2)
- CCNB1 (cyclin B1)
- CCNB2 (cyclin B2)
- CCNE2 (cyclin E2)
- CDC20 (cell division cycle 20)
- CDC25A (cell division cycle 25A)
- CDC25C (cell division cycle 25C)
- CDC6 (cell division cycle 6)
- CDK1 (cyclin dependent kinase 1)
- CDK2 (cyclin dependent kinase 2)
- CDKN1A (cyclin dependent kinase inhibitor 1A)
- CDKN2B (cyclin dependent kinase inhibitor 2B)
- DDIT3 (DNA damage inducible transcript 3)
- DDIT4 (DNA damage inducible transcript 4)
- E2F2 (E2F transcription factor 2)
- POLE (DNA polymerase epsilon, catalytic subunit)
- POLE2 (DNA polymerase epsilon 2, accessory subunit)
- TK1 (thymidine kinase 1)
- TOP2A (DNA topoisomerase II alpha)
- TYMS (thymidylate synthetase)
